Life stage: 191 min post first-cleavage Ce
Species: Caenorhabditis elegans
Database: WormBase development annotations
Description: The time period encompassing the 191st minute post first cleavage at 20 Centigrade with respect to Sulston's lineage tree.
Identifier: WBls:0000302
Parent terms: is a occurrent; is a C. elegans life stage occurring during gastrulation; part of gastrulating embryo Ce

Genes expressed at this stage: WBPaper00040986 (109):
- alr-1 (Homeobox ARX homolog alr-1)
- aptf-4 (Transcription factor aptf-4)
- attf-2 (AT hook Transcription Factor family)
- attf-4 (AT hook-containing protein attf-4)
- B0310.2 (C2H2-type domain-containing protein;Putative zinc finger protein B0310.2)
- C25D7.10 (TPT domain-containing protein)
- C50F7.5 (Basic proline-rich protein)
- cdc-5L (Cell division cycle 5-like protein)
- ceh-16 (Homeobox protein engrailed-like ceh-16)
- ceh-21 (Homeobox protein ceh-21)
- ceh-27 (Homeobox domain-containing protein)
- ceh-36 (Homeobox protein ceh-36)
- ceh-41 (Homeobox domain-containing protein)
- ceh-43 (Homeobox domain-containing protein;Homeobox protein ceh-43)
- ceh-6 (Homeobox protein ceh-6)
- cep-1 (Transcription factor cep-1)
- cnd-1 (Neurogenic differentiation factor 1)
- cwn-1 (Protein Wnt-1)
- dhhc-10 (Palmitoyltransferase)
- die-1 (C2H2-type domain-containing protein)
- dpl-1 (Transcription factor dpl-1)
- dpy-31 (Zinc metalloproteinase dpy-31)
- dsl-1 (Delta-like protein dsl-1)
- eef-1A.1 (Elongation factor 1-alpha)
- egl-27 (Egg-laying defective protein 27;GATA-type domain-containing protein)
- egl-5 (Homeobox protein egl-5)
- elt-1 (GATA-type domain-containing protein;Transcription factor elt-1)
- elt-2 (Transcription factor elt-2)
- elt-6 (Transcription factor elt-6)
- eor-1 (C2H2-type domain-containing protein;Zinc finger protein)
- F16B12.6 (DUF7747 domain-containing protein)
- F21D5.9 (C2H2-type domain-containing protein)
- fkh-4 (Forkhead box protein fkh-4)
- gadr-1 (pseudo)
- glp-1 (glp-1/Notch intracellular domain)
- his-72 (Histone H3.3 type 2)
- hlh-1 (Myoblast determination protein 1 homolog)
- hlh-16 (BHLH domain-containing protein)
- hlh-26 (Helix-loop-helix protein 26)
- hlh-3 (Helix-loop-helix protein 3)
- hmg-1.2 (High mobility group protein 1.2)
- hmg-11 (HMG)
- hnd-1 (Hand transcription factor 1)
- hsp-3 (Heat shock 70 kDa protein C)
- irx-1 (Putative iroquois-class homeodomain protein irx-1)
- isw-1 (Chromatin-remodeling complex ATPase chain isw-1)
- lin-1 (ETS domain-containing protein)
- lin-11 (Protein lin-11)
- lin-13 (Zinc finger protein lin-13)
- lin-26 (Transcription factor lin-26)
- lin-32 (Protein lin-32)
- lin-39 (Homeobox protein lin-39)
- lir-2 (C2H2-type domain-containing protein)
- lsy-27 (Zinc finger protein lsy-27)
- mab-5 (Homeobox protein mab-5)
- madf-10 (MADF domain-containing protein)
- mel-28 (Protein mel-28)
- mep-1 (MOG interacting and ectopic P-granules protein 1)
- mir-57 (ncRNA)
- mml-1 (BHLH domain-containing protein;Protein WBSCR14 homolog)
- moe-3 (CCCH-type zinc finger protein moe-3)
- myrf-2 (Myelin regulatory factor homolog 2, N-terminal)
- nfyb-1 (Nuclear transcription factor Y subunit nfyb-1)
- nhr-171 (Nuclear receptor domain-containing protein)
- nhr-2 (Nuclear hormone receptor family member nhr-2)
- nhr-23 (Nuclear hormone receptor family member nhr-23)
- nhr-25 (Nuclear hormone receptor family member nhr-25)
- nhr-49 (NR LBD domain-containing protein;Nuclear hormone receptor family member nhr-49)
- nhr-57 (Nuclear hormone receptor family member nhr-57)
- nhr-67 (Nuclear hormone receptor family member nhr-67)
- nhr-68 (NR LBD domain-containing protein;Nuclear hormone receptor family member nhr-68)
- nhr-69 (Nuclear hormone receptor family member nhr-69)
- nhr-79 (Nuclear hormone receptor family member nhr-79;Nuclear receptor domain-containing protein)
- nob-1 (Homeobox protein nob-1)
- pal-1 (Homeobox protein pal-1)
- pax-3 (Paired box protein 3 homolog)
- pbrm-1 (Bromo domain-containing protein;HMG box domain-containing protein)
- pes-1 (Forkhead box protein pes-1)
- pgp-2 (ABC-type xenobiotic transporter)
- pgp-3 (Multidrug resistance protein pgp-3)
- pha-4 (Defective pharyngeal development protein 4)
- pros-1 (Homeobox protein prospero homolog 1)
- R144.3 (C2H2-type domain-containing protein)
- rbm-26 (C3H1-type domain-containing protein;RRM domain-containing protein)
- ref-1 (Regulator of fusion ref-1)
- ref-2 (Zinc finger transcription factor ref-2)
- saeg-2 (Suppressor of activated egl-4 protein 2)
- sdc-2 (Sex determination and dosage compensation protein sdc-2)
- sdz-28 (BTB domain-containing protein)
- sdz-38 (C2H2-type domain-containing protein)
- sea-1 (T-box transcription factor 18)
- skr-8 (Skp1-related protein)
- sma-9 (Transcription factor sma-9)
- sup-37 (C2H2-type domain-containing protein)
- swsn-7 (ARID domain-containing protein;SWI/SNF chromatin remodeling complex subunit swsn-7)
- T22C8.3 (C2H2-type domain-containing protein)
- tbx-11 (Putative T-box protein 11)
- tbx-35 (T-box transcription factor tbx-35)
- tbx-38 (T-box protein 38)
- tbx-8 (T-box transcription factor tbx-8)
- tbx-9 (T-box transcription factor tbx-9)
- tlp-1 (Zinc finger protein tlp-1)
- tps-2 (Alpha,alpha-trehalose-phosphate synthase;Trehalose-6-phosphate phosphatase C-terminal domain-containing protein)
- ttx-3 (LIM/homeobox protein ttx-3)
- unc-130 (Forkhead box protein unc-130)
- vab-7 (Homeobox protein vab-7)
- zip-8 (bZIP transcription factor 8)
- zip-9 (BZIP domain-containing protein)
- ZK185.1 (C2H2-type domain-containing protein;Coiled-coil domain-containing protein 52)
